Hypothenemus hampei: curated Gene Ontology annotations
Source: UniProt-GOA
Evidence codes: IEP expression pattern; ISS sequence or structural similarity

calcium ion binding (molecular function, GO:0005509)
- Amy (Alpha-amylase): enables, ISS

chloride ion binding (molecular function, GO:0031404)
- Amy: enables, ISS

starch catabolic process (biological process, GO:0005983)
- Amy: involved in, IEP PMID:25264343
